Skeletal Muscle Tissue Development (GO:0007519)
Homo sapiens, Enrichr library GO Biological Process 2026

Set type: genes annotated to a Gene Ontology biological process
Resource: http://www.geneontology.org/

Genes (47):
ACTA1 CAV1 CAV2 CFLAR COL6A1 CSRP3 DMD EGR2 FER1L6 FOXL2 FOXP2 IGSF8 KLHL40 KLHL41 LEMD2 LMOD3 MEF2C MSC MSTN MYF5 MYF6 MYH14 MYL11 MYL6 MYL6B
MYLK2 MYOD1 MYOG MYORG MYOZ1 MYOZ2 POPDC1 POPDC2 POPDC3 PPP3CA PPP3CB RTL1 RYR1 SELENON SIX1 SIX4 SKI SKIL SVIL TCF21 VRK3 ZBTB18
